# GO0004749 ribose phosphate diphosphokinase activity

Organism: Homo sapiens
Source: miEAA, miRWalk GO mature

microRNAs (11):
hsa-let-7b-5p, hsa-miR-124-3p, hsa-miR-15b-5p, hsa-miR-16-5p, hsa-miR-186-5p, hsa-miR-192-5p, hsa-miR-215-5p, hsa-miR-26b-5p, hsa-miR-376a-5p, hsa-miR-484, hsa-miR-615-3p
